Liver_Liao08_13genes
Homo sapiens, GeneSigDB

Table 3. Discordant gene expression after SOX4 RNA knockdown in Mahlavu and HuH7 cells

Tissue: Liver
Study organism: Human
Platform: affy_U133Plus2
Source paper: PMID 18504433, Table31

Genes (13):
AKR1B10, ALDH18A1, CCDC97, CREB3L1, GPRC5B, HIC2, HSPBAP1, MAP4, NAV3, PAM, RBM10, RCC2, UBAP2L
